# regulation of cell shape

Organism: Homo sapiens
Source: Gene Ontology annotations
Aspect: biological process
Evidence codes: IBA biological aspect of ancestor; IDA direct assay; IEA electronic annotation; IMP mutant phenotype; ISS sequence or structural similarity; NAS non-traceable author statement

Any process that modulates the surface configuration of a cell.

Genes annotated directly (54):
- CSF1R (colony stimulating factor 1 receptor): involved in, IMP PMID:15117969; IEA
- SPTA1 (spectrin alpha, erythrocytic 1): involved in, NAS PMID:12820899
- FES (FES proto-oncogene, tyrosine kinase): involved in, IMP PMID:11509660; IMP PMID:18046454
- CDC42EP4 (CDC42 effector protein 4): involved in, IDA PMID:11035016; IBA
- EPB41L3 (erythrocyte membrane protein band 4.1 like 3): involved in, ISS (occurs in neuron)
- P2RY1 (purinergic receptor P2Y1): involved in, IMP PMID:9442040
- CDC42EP2 (CDC42 effector protein 2): involved in, IDA PMID:11035016; IBA
- BAMBI (BMP and activin membrane bound inhibitor): involved in, IMP PMID:19328798
- FAM171A1 (family with sequence similarity 171 member A1): involved in, IMP PMID:30312582; IBA
- ARHGAP15 (Rho GTPase activating protein 15): acts upstream of or within, IDA PMID:12650940
- CRK (CRK proto-oncogene, adaptor protein): involved in, IMP PMID:17515907; IMP PMID:31311869
- NHERF1 (NHERF family PDZ scaffold protein 1): involved in, IMP (occurs in intestinal epithelial cell; happens during gland morphogenesis; happens during establishment of epithelial cell apical/basal polarity) PMID:24862762
- CDC42EP5 (CDC42 effector protein 5): involved in, IDA PMID:11035016; IBA
- TAOK2 (TAO kinase 2): involved in, IDA PMID:10660600
- VEGFA (vascular endothelial growth factor A): involved in, IDA PMID:10527820; IDA PMID:7929439
- CDC42EP1 (CDC42 effector protein 1): involved in, IDA PMID:11035016; IBA
- PTK2 (protein tyrosine kinase 2): involved in, IMP PMID:15166238; IEA
- CCL7 (C-C motif chemokine ligand 7): involved in, IDA (occurs in monocyte) PMID:10072545
- DMTN (dematin actin binding protein): involved in, IMP PMID:10565303; IEA
- TBCCD1 (TBCC domain containing 1): involved in, IMP PMID:20168327
- ATP10A (ATPase phospholipid transporting 10A (putative)): involved in, NAS PMID:11353404
- HPN (hepsin): involved in, IMP PMID:8346233
- CCL11 (C-C motif chemokine ligand 11): involved in, IDA (occurs in eosinophil) PMID:10072545
- ERMN (ermin): involved in, IDA PMID:20934411; IEA; IBA
- F11R (F11 receptor): involved in, IDA (occurs in platelet) PMID:15344881
- ARHGAP18 (Rho GTPase activating protein 18): involved in, IMP PMID:21865595
- PTK2B (protein tyrosine kinase 2 beta): involved in, IMP PMID:19086031; IEA
- ANXA1 (annexin A1): involved in, IDA PMID:15187149
- CCL2 (C-C motif chemokine ligand 2): involved in, IDA (occurs in monocyte) PMID:10072545
- ALDOA (aldolase, fructose-bisphosphate A): involved in, IDA PMID:9244396
- EZR (ezrin): involved in, IMP (occurs in T cell) PMID:20551903; IBA
- KDR (kinase insert domain receptor): involved in, IDA PMID:7929439
- CCL24 (C-C motif chemokine ligand 24): involved in, IDA PMID:10072545
- TPM1 (tropomyosin 1): involved in, IMP (occurs in vascular associated smooth muscle cell; occurs in femoral artery) PMID:21817107
- ARAP1 (ArfGAP with RhoGAP domain, ankyrin repeat and PH domain 1): involved in, IMP PMID:11804590
- CCL13 (C-C motif chemokine ligand 13): involved in, IDA (occurs in eosinophil; occurs in monocyte) PMID:10072545
- SEMA4D (semaphorin 4D): involved in, IMP PMID:20877282
- DLG1 (discs large MAGUK scaffold protein 1): involved in, IMP (occurs in T cell) PMID:20551903
- SYNE3 (spectrin repeat containing nuclear envelope family member 3): involved in, IMP PMID:21937718
- COCH (cochlin): involved in, IMP PMID:21886777
- ARHGEF18 (Rho/Rac guanine nucleotide exchange factor 18): acts upstream of or within, IDA PMID:14512443
- RASA1 (RAS p21 protein activator 1): involved in, NAS PMID:9113414
- PLXNB2 (plexin B2): involved in, ISS; IBA; IEA
- HCK (HCK proto-oncogene, Src family tyrosine kinase): involved in, IMP PMID:10092522
- VIL1 (villin 1): involved in, IDA PMID:16921170
- CCL3 (C-C motif chemokine ligand 3): involved in, IDA (occurs in eosinophil) PMID:10072545
- DNMBP (dynamin binding protein): involved in, IMP PMID:17015620
- PLXNB1 (plexin B1): involved in, IDA PMID:19843518; IBA; IEA
- MYO10 (myosin X): involved in, IMP PMID:16894163; IBA; IEA
- PEAK3 (PEAK family member 3): involved in, IMP PMID:31311869
- MIR21 (microRNA 21): involved in, IMP (occurs in vascular associated smooth muscle cell; occurs in femoral artery) PMID:21817107
- SPTB (spectrin beta, erythrocytic): involved in, NAS PMID:12820899
- MSN (moesin): involved in, IMP (occurs in intestinal epithelial cell; happens during gland morphogenesis; happens during establishment of epithelial cell apical/basal polarity) PMID:24862762; IBA
- ITGB2 (integrin subunit beta 2): involved in, NAS PMID:12885943

Genes annotated directly: involved in, IEA (9):
DAPK3, HEXB, PALM, PALM2AKAP2, PALM3, PALMD, S100B, SEMA3E, SEMA4A

Genes annotated directly: involved in, IBA (15):
- RAC3 (Rac family small GTPase 3)
- NF2 (NF2, moesin-ezrin-radixin like (MERLIN) tumor suppressor)
- PLXND1 (plexin D1)
- RAC1 (Rac family small GTPase 1)
- RDX (radixin)
- CDC42EP3 (CDC42 effector protein 3)
- PLXNB3 (plexin B3)
- PLXNC1 (plexin C1)
- MYH14 (myosin heavy chain 14)
- MYH10 (myosin heavy chain 10)
- RHOG (ras homolog family member G)
- C15orf62 (chromosome 15 open reading frame 62)
- RHOBTB2 (Rho related BTB domain containing 2)
- RAC2 (Rac family small GTPase 2)
- RHOBTB1 (Rho related BTB domain containing 1)

Genes annotated directly: involved in, ISS (8):
BAIAP2 FGD2 FGD3 FGD4 FGD5 FGD6 FYN PRAG1

Genes annotated directly: involved in, ISS; IEA (7):
- EPS8 (EGFR pathway substrate 8, signaling adaptor)
- FGD1 (FYVE, RhoGEF and PH domain containing 1)
- FGR (FGR proto-oncogene, Src family tyrosine kinase)
- KIT (KIT proto-oncogene, receptor tyrosine kinase)
- LPAR1 (lysophosphatidic acid receptor 1)
- MKLN1 (muskelin 1)
- POPDC1 (popeye domain cAMP effector 1)

Complexes and other annotated entities (1):
- Erythrocyte spectrin complex: involved in, NAS PMID:12820899

Further genes annotated to more specific terms (7):
- CFL1 (cofilin 1)
- MARK2 (microtubule affinity regulating kinase 2)
- PARVA (parvin alpha)
- PARVB (parvin beta)
- PARVG (parvin gamma)
- SEPTIN7 (septin 7)
- WDPCP (WD repeat containing planar cell polarity effector)

Identifier: GO:0008360
Parent terms: is a regulation of cell morphogenesis; is a regulation of biological quality
Child terms with annotated genes: regulation of embryonic cell shape (2); establishment or maintenance of cell polarity regulating cell shape (4); regulation of establishment or maintenance of cell polarity regulating cell shape (1)
